Organism: Canis lupus familiaris
Source: Gene Ontology annotations
Aspect: biological process
Evidence codes: IEA electronic annotation

Genes annotated directly (2):
- PTGDR (prostaglandin D2 receptor): involved in, IEA
- ANKRD13C (ankyrin repeat domain 13C): involved in, IEA

GO term: cellular response to prostaglandin D stimulus
Any process that results in a change in state or activity of a cell (in terms of movement, secretion, enzyme production, gene expression, etc.) as a result of a prostagladin D stimulus.
Identifier: GO:0071799
Parent terms: is a cellular response to prostaglandin stimulus; is a response to prostaglandin D; is a cellular response to alcohol; is a cellular response to ketone
